neuropeptide receptor activity
Homo sapiens, Gene Ontology annotations

Combining with a neuropeptide to initiate a change in cell activity.

Identifier: GO:0008188
Parent terms: is a G protein-coupled peptide receptor activity
Child terms with annotated genes: neuromedin U receptor activity (2); bombesin receptor activity (2); galanin receptor activity (9); corticotropin receptor activity (5); beta-endorphin receptor activity (1); neuropeptide Y receptor activity (10); somatostatin receptor activity (5); tachykinin receptor activity (3); G protein-coupled neurotensin receptor activity (2); L-DOPA receptor activity (1)
Aspect: molecular function
Evidence codes: IBA biological aspect of ancestor; IDA direct assay; IEA electronic annotation; ISS sequence or structural similarity; NAS non-traceable author statement; TAS traceable author statement

Genes annotated directly (25):
- MCHR1 (melanin concentrating hormone receptor 1): enables, TAS PMID:10860944
- NMUR1 (neuromedin U receptor 1): enables, TAS PMID:10811630; IDA (part of adenylate cyclase-inhibiting G protein-coupled receptor signaling pathway; part of neuropeptide signaling pathway; occurs in plasma membrane; has input GNAI1; directly positively regulates G protein activity) PMID:15331768; IBA; IEA
- GPR37 (G protein-coupled receptor 37): enables, IDA PMID:16443751
- SORCS3 (sortilin related VPS10 domain containing receptor 3): enables, NAS PMID:11499680
- SORCS1 (sortilin related VPS10 domain containing receptor 1): enables, NAS PMID:11499680
- NPSR1 (neuropeptide S receptor 1): enables, IDA PMID:16790440; IDA PMID:26865629; IDA (part of phospholipase C-activating G protein-coupled receptor signaling pathway; has input GNAQ; directly positively regulates G protein activity) PMID:26865629; IEA; 1 more
- NPFFR1 (neuropeptide FF receptor 1): enables, NAS PMID:11024015; IDA PMID:11025660; IEA; ISS
- HCRTR2 (hypocretin receptor 2): enables, TAS PMID:9491897
- NMUR2 (neuromedin U receptor 2): enables, IDA (part of adenylate cyclase-inhibiting G protein-coupled receptor signaling pathway; part of neuropeptide signaling pathway; occurs in plasma membrane; has input GNAI1; directly positively regulates G protein activity) PMID:15331768; IBA; IEA
- GPR139 (G protein-coupled receptor 139): enables, IEA
- NPY6RP (neuropeptide Y receptor Y6, pseudogene): enables, IBA
- GRPR (gastrin releasing peptide receptor): enables, ISS; IBA; IEA
- CCKBR (cholecystokinin B receptor): enables, IBA
- SORCS2 (sortilin related VPS10 domain containing receptor 2): enables, NAS PMID:11499680
- BRS3 (bombesin receptor subtype 3): enables, IBA
- NPFFR2 (neuropeptide FF receptor 2): enables, IDA (part of neuropeptide signaling pathway; occurs in plasma membrane; has input GNAQ; directly positively regulates G protein activity) PMID:11024015; IEA
- NMBR (neuromedin B receptor): enables, IBA; IEA
- NPBWR1 (neuropeptides B and W receptor 1): enables, IEA
- NPY2R (neuropeptide Y receptor Y2): enables, IDA PMID:7592910
- GPR171 (G protein-coupled receptor 171): enables, ISS; IEA
- GPR83 (G protein-coupled receptor 83): enables, ISS; IBA; IEA
- PRLHR (prolactin releasing hormone receptor): enables, TAS PMID:9607765; IBA
- NPY1R (neuropeptide Y receptor Y1): enables, IDA PMID:1321422
- KISS1R (KISS1 receptor): enables, IDA PMID:11387329; IBA
- NPBWR2 (neuropeptides B and W receptor 2): enables, IEA

Further genes annotated to more specific terms (32):
CYSLTR1, CYSLTR2, GAL, GALR1, GALR2, GALR3, GPR143, MC1R, MC2R, MC3R, MC4R, MC5R, MCHR2, NPY4R, NPY4R2, NPY5R, NTSR1, NTSR2, OPRM1, PROKR1, PROKR2, QRFPR, RXFP3, RXFP4, SSTR1,
SSTR2, SSTR3, SSTR4, SSTR5, TACR1, TACR2, TACR3
